# restless legs syndrome

Organism: Homo sapiens
Source: Alliance of Genome Resources disease annotations
Evidence codes: IDA direct assay; IEA electronic annotation; IEP expression pattern

A central nervous system disease characterized by throbbing, pulling creeping or other unpleasant sensations in the legs and the irresistible urge to move them.

Associated genes (13):
- BTBD9 (BTB domain containing 9): implicated via orthology, IEA based on BTBD9 (Dme), Btbd9 (Mmu)
- CNP (2',3'-cyclic nucleotide 3' phosphodiesterase): marker, IEP PMID:21570342
- DRD3 (dopamine receptor D3): implicated via orthology, IEA based on Drd3 (Mmu)
- MEIS1 (Meis homeobox 1): implicated via orthology, IEA based on Meis1 (Mmu), unc-62 (Cel)
- MEIS2 (Meis homeobox 2): implicated via orthology, IEA based on unc-62 (Cel)
- MEIS3 (Meis homeobox 3): implicated via orthology, IEA based on unc-62 (Cel)
- MEIS3P1 (Meis homeobox 3 pseudogene 1): implicated via orthology, IEA based on unc-62 (Cel)
- MEIS3P2 (Meis homeobox 3 pseudogene 2): implicated via orthology, IEA based on CUP9 (Sce), unc-62 (Cel)
- PTPRD (protein tyrosine phosphatase receptor type D): marker via orthology, IEA based on Ptprd (Rno)
- SLC11A2 (solute carrier family 11 member 2): marker, IEP PMID:21710629
- TF (transferrin): implicated, IDA PMID:23369046
- TGIF2 (TGFB induced factor homeobox 2): implicated via orthology, IEA based on CUP9 (Sce)
- TGIF2LX (TGFB induced factor homeobox 2 like X-linked): implicated via orthology, IEA based on CUP9 (Sce)

Identifier: DOID:0050425
Synonyms: Ekbom syndrome; hereditary acromelalgia; PERIODIC LIMB MOVEMENTS IN SLEEP; Restless Legs; Restless Leg Syndrome; WED
Parent terms: is a syndrome; is a Intrinsic Sleep Disorders; is a Parasomnias
